Curated Gene Ontology annotations of one organism
Evidence codes: ISS sequence or structural similarity

DNA damage response (biological process, GO:0006974)
- MYC (Myc proto-oncogene protein): involved in, ISS

G1/S transition of mitotic cell cycle (biological process, GO:0000082)
- MYC: involved in, ISS

MAPK cascade (biological process, GO:0000165)
- MYC: involved in, ISS

cholesterol efflux (biological process, GO:0033344)
- APOE (Apolipoprotein E): involved in, ISS

chromatin remodeling (biological process, GO:0006338)
- MYC: involved in, ISS

chromosome organization (biological process, GO:0051276)
- MYC: involved in, ISS

chylomicron remnant clearance (biological process, GO:0034382)
- APOE: involved in, ISS

high-density lipoprotein particle assembly (biological process, GO:0034380)
- APOE: involved in, ISS

intermediate-density lipoprotein particle clearance (biological process, GO:0071831)
- APOE: involved in, ISS

intracellular iron ion homeostasis (biological process, GO:0006879)
- MYC: involved in, ISS

lipoprotein biosynthetic process (biological process, GO:0042158)
- APOE: involved in, ISS

melanosome organization (biological process, GO:0032438)
- APOE: involved in, ISS

negative regulation of amyloid fibril formation (biological process, GO:1905907)
- APOE: involved in, ISS

negative regulation of apoptotic process (biological process, GO:0043066)
- MYC: involved in, ISS

negative regulation of cell division (biological process, GO:0051782)
- MYC: involved in, ISS

negative regulation of monocyte differentiation (biological process, GO:0045656)
- MYC: involved in, ISS

negative regulation of stress-activated MAPK cascade (biological process, GO:0032873)
- MYC: involved in, ISS

positive regulation of DNA-templated transcription (biological process, GO:0045893)
- MYC: involved in, ISS

positive regulation of amyloid-beta clearance (biological process, GO:1900223)
- APOE: involved in, ISS

positive regulation of epithelial cell proliferation (biological process, GO:0050679)
- MYC: involved in, ISS

positive regulation of fibroblast proliferation (biological process, GO:0048146)
- MYC: involved in, ISS

positive regulation of transcription by RNA polymerase II (biological process, GO:0045944)
- MYC: involved in, ISS

rRNA metabolic process (biological process, GO:0016072)
- MYC: acts upstream of, ISS

regulation of DNA-templated transcription (biological process, GO:0006355)
- MYC: involved in, ISS

regulation of somatic stem cell population maintenance (biological process, GO:1904672)
- MYC: involved in, ISS

regulation of telomere maintenance (biological process, GO:0032204)
- MYC: involved in, ISS

removal of superoxide radicals (biological process, GO:0019430)
- MB (Myoglobin): involved in, ISS

response to glucose (biological process, GO:0009749)
- A5HNX8 (Lipoprotein lipase): involved in, ISS

response to xenobiotic stimulus (biological process, GO:0009410)
- MYC: involved in, ISS

triglyceride-rich lipoprotein particle clearance (biological process, GO:0071830)
- APOE: involved in, ISS

very-low-density lipoprotein particle clearance (biological process, GO:0034447)
- APOE: involved in, ISS

chromosome (cellular component, GO:0005694)
- MYC: located in, ISS

cytoplasm (cellular component, GO:0005737)
- CRYAA (Alpha-crystallin A chain): located in, ISS
- MYC: located in, ISS

extracellular exosome (cellular component, GO:0070062)
- APOE: located in, ISS

extracellular matrix (cellular component, GO:0031012)
- APOE: located in, ISS

extracellular region (cellular component, GO:0005576)
- APOC2 (Apolipoprotein C-II): located in, ISS
- APOC1 (Apolipoprotein C-I): located in, ISS
- APOE: located in, ISS

extracellular vesicle (cellular component, GO:1903561)
- APOE: located in, ISS

high-density lipoprotein particle (cellular component, GO:0034364)
- APOE: part of, ISS

intermediate-density lipoprotein particle (cellular component, GO:0034363)
- APOE: part of, ISS

low-density lipoprotein particle (cellular component, GO:0034362)
- APOE: part of, ISS

mitochondrial inner membrane (cellular component, GO:0005743)
- MT-CO2 (Cytochrome c oxidase subunit 2): located in, ISS
- MT-CYB (Cytochrome b): located in, ISS

multivesicular body, internal vesicle (cellular component, GO:0097487)
- APOE: located in, ISS

nucleolus (cellular component, GO:0005730)
- MYC: located in, ISS

nucleoplasm (cellular component, GO:0005654)
- MYC: located in, ISS

nucleus (cellular component, GO:0005634)
- CRYAA: located in, ISS
- MYC: located in, ISS

respiratory chain complex IV (cellular component, GO:0045277)
- MT-CO2: part of, ISS

sarcoplasm (cellular component, GO:0016528)
- MB: located in, ISS

very-low-density lipoprotein particle (cellular component, GO:0034361)
- APOE: part of, ISS

DNA binding (molecular function, GO:0003677)
- MYC: enables, ISS

DNA-binding transcription factor activity, RNA polymerase II-specific (molecular function, GO:0000981)
- MYC: enables, ISS

E-box binding (molecular function, GO:0070888)
- MYC: enables, ISS

amyloid-beta binding (molecular function, GO:0001540)
- APOE: enables, ISS

cytochrome-c oxidase activity (molecular function, GO:0004129)
- MT-CO2: enables, ISS; contributes to, ISS

heparan sulfate proteoglycan binding (molecular function, GO:0043395)
- APOE: enables, ISS

heparin binding (molecular function, GO:0008201)
- APOE: enables, ISS

identical protein binding (molecular function, GO:0042802)
- APOE: enables, ISS

lipoprotein lipase activity (molecular function, GO:0004465)
- A5HNX8: enables, ISS

low-density lipoprotein particle receptor binding (molecular function, GO:0050750)
- APOE: enables, ISS

nitrite reductase activity (molecular function, GO:0098809)
- MB: enables, ISS

oxygen carrier activity (molecular function, GO:0005344)
- MB: enables, ISS

peroxidase activity (molecular function, GO:0004601)
- MB: enables, ISS

protein-containing complex binding (molecular function, GO:0044877)
- MYC: enables, ISS

Organism: Tupaia glis
